Organism: Homo sapiens
Source: DGIdb

Targets (6):
- CA2 (carbonic anhydrase 2): TTD
- CA1 (carbonic anhydrase 1): TTD
- CYP19A1 (cytochrome P450 family 19 subfamily A member 1): TTD
- STS (steroid sulfatase): TTD
- CA6 (carbonic anhydrase 6): TTD
- CA12 (carbonic anhydrase 12): TTD

Compound: COUMATE
